Organism: Homo sapiens
Source: Enrichr library Rummagene signatures
Set type: gene sets mined from supplementary tables of open-access papers
Resource: https://rummagene.com/

Labelled up (23):
- BEX1 (brain expressed X-linked 1)
- BEX2 (brain expressed X-linked 2)
- CDH10 (cadherin 10)
- CSN2 (casein beta)
- FGF5 (fibroblast growth factor 5)
- GAD2 (glutamate decarboxylase 2)
- IGF2BP1 (insulin like growth factor 2 mRNA binding protein 1)
- PRB1 (proline rich protein BstNI subfamily 1)
- PRB2 (proline rich protein BstNI subfamily 2)
- PRB3 (proline rich protein BstNI subfamily 3)
- PRB4 (proline rich protein BstNI subfamily 4)
- PRH1 (proline rich protein HaeIII subfamily 1)
- PRH2 (proline rich protein HaeIII subfamily 2)
- PRSS56 (serine protease 56)
- SPATA31A1 (SPATA31 subfamily A member 1)
- SPATA31A3 (SPATA31 subfamily A member 3)
- SPATA31A5 (SPATA31 subfamily A member 5)
- SPATA31A6 (SPATA31 subfamily A member 6)
- SPATA31A7 (SPATA31 subfamily A member 7)
- SPATA31C1 (SPATA31 subfamily C member 1)
- SPATA31C2 (SPATA31 subfamily C member 2)
- SPATA31E1 (SPATA31 subfamily E member 1)
- TMEFF2 (transmembrane protein with EGF like and two follistatin like domains 2)

Set: PMC8560968-Table 1.docx-0-Up-regulated Gene
Study: PMC8560968
